Organism: Homo sapiens
Source: Human Phenotype Ontology gene annotations

Genes with this phenotype in their diseases (2):
- C1R (complement C1r): Ehlers-Danlos syndrome, periodontal type 1 (OMIM:130080, 24/25); Periodontal Ehlers-Danlos syndrome (ORPHA:75392, very frequent)
- C1S (complement C1s): Periodontal Ehlers-Danlos syndrome (ORPHA:75392, very frequent); Ehlers-Danlos syndrome, periodontal type 2 (OMIM:617174, 50/76)

Phenotype: Pretibial plaque
Pretibial plaques occur in a specific pattern with hyperpigmentation, atrophy or induration and scarring of the lower limbs typically over the pretibial area. Hyperpigmentation appears to develop gradually from mild, brownish hyperpigmented patches clinically in keeping with haemosiderin deposition, to indurated or atrophic plaques and can progress to cover the entire circumference of the calf. Plaques are often associated with skin fragility, whether atrophic or indurated. They are thought to be a result of extensive bruising and confluent atrophic scars because of the increased fragility of dermis and small blood vessels.
Identifier: HP:0034517
Synonyms: Pretibial hyperpigmentation; Pretibial plaques
Parent terms: is a Hyperpigmentation of the skin
